# Human adenovirus D10 19KDa protein (gene: E3)

Organism: Homo sapiens
Source: Enrichr library Virus-Host PPI P-HIPSTer 2020
Set type: human proteins that interact, or are predicted to interact, with a virus or viral protein
Resource: http://phipster.org/

Genes (69):
HLA-DQB2, HLA-H, CTNNB1, YWHAZ, DIAPH1, WASF1, HLA-DRB3, BRCA1, ITGA4, HLA-DRA, HLA-DOA, RAET1G, YWHAB, PDE4D, CD8A, VARS1, HLA-DPA1, HLA-DMA, PSMD4, YWHAQ, ULBP1, FCGRT, DAAM1, FMNL1, KIR3DS1,
EVL, HLA-DQA2, ARRB2, HLA-DRB1, RB1, SRPK2, SRC, FASLG, HLA-G, AZGP1, HLA-F, TAPBPL, ENAH, HLA-A, RBL2, YWHAG, HLA-E, SUMO2, FN1, STAT3, RBL1, VCPIP1, CD1C, EZR, LILRB1,
HLA-B, YWHAH, GRB2, B2M, MICA, BAG3, VCAM1, PFAS, SFN, HLA-DOB, TAPBP, TP53, HSP90AB1, YWHAE, HLA-C, ULBP2, HFE, STAT1, LILRB2
